Gene list: alpha5
Species: Homo sapiens
Database: Harmonizome dataset GeneRIF Biological Term Annotations
Set type: biological term
Association: gene-biological term associations from literature-supported statements describing functions of genes
Measurement: association by literature curation

Genes (86):
- GIPC1 (GIPC PDZ domain containing family member 1)
- KPNB1 (karyopherin subunit beta 1)
- STAT1 (signal transducer and activator of transcription 1)
- FGF7 (fibroblast growth factor 7)
- FBN1 (fibrillin 1)
- HIF1A (hypoxia inducible factor 1 subunit alpha)
- VWF (von Willebrand factor)
- ERBB2 (erb-b2 receptor tyrosine kinase 2)
- LAMA1 (laminin subunit alpha 1)
- HLA-DQB1 (major histocompatibility complex, class II, DQ beta 1)
- NFE2L2 (NFE2 like bZIP transcription factor 2)
- COMT (catechol-O-methyltransferase)
- TGFB3 (transforming growth factor beta 3)
- NEUROD1 (neuronal differentiation 1)
- CEBPB (CCAAT enhancer binding protein beta)
- CHEK1 (checkpoint kinase 1)
- SRC (SRC proto-oncogene, non-receptor tyrosine kinase)
- CHRNA4 (cholinergic receptor nicotinic alpha 4 subunit)
- BCAM (basal cell adhesion molecule (Lutheran blood group))
- VEGFA (vascular endothelial growth factor A)
- HLA-DQA1 (major histocompatibility complex, class II, DQ alpha 1)
- E2F1 (E2F transcription factor 1)
- KPNA6 (karyopherin subunit alpha 6)
- KPNA1 (karyopherin subunit alpha 1)
- CCNA2 (cyclin A2)
- TNS1 (tensin 1)
- PRKACA (protein kinase cAMP-activated catalytic subunit alpha)
- CBL (Cbl proto-oncogene)
- BIRC5 (baculoviral IAP repeat containing 5)
- CDH5 (cadherin 5)
- FGFR2 (fibroblast growth factor receptor 2)
- COL6A5 (collagen type VI alpha 5 chain)
- SMARCA2 (SWI/SNF related BAF chromatin remodeling complex subunit ATPase 2)
- NISCH (nischarin)
- RB1 (RB transcriptional corepressor 1)
- ITGAV (integrin subunit alpha V)
- CDK2 (cyclin dependent kinase 2)
- TGFB1 (transforming growth factor beta 1)
- ITGA4 (integrin subunit alpha 4)
- LAMA5 (laminin subunit alpha 5)
- MIR223 (microRNA 223)
- CHRNA7 (cholinergic receptor nicotinic alpha 7 subunit)
- GABRE (gamma-aminobutyric acid type A receptor subunit epsilon)
- NFIC (nuclear factor I C)
- CAV1 (caveolin 1)
- ITGB3 (integrin subunit beta 3)
- CDH1 (cadherin 1)
- CD63 (CD63 molecule)
- IGFBP2 (insulin like growth factor binding protein 2)
- COL4A1 (collagen type IV alpha 1 chain)
- CXCR4 (C-X-C motif chemokine receptor 4)
- CHRNA3 (cholinergic receptor nicotinic alpha 3 subunit)
- TMPRSS4 (transmembrane serine protease 4)
- ITGA6 (integrin subunit alpha 6)
- TGFBR3 (transforming growth factor beta receptor 3)
- S100A4 (S100 calcium binding protein A4)
- TAFAZZIN (tafazzin, phospholipid-lysophospholipid transacylase)
- ITGB1 (integrin subunit beta 1)
- F2RL1 (F2R like trypsin receptor 1)
- ZEB2 (zinc finger E-box binding homeobox 2)
- CNR1 (cannabinoid receptor 1)
- COL6A6 (collagen type VI alpha 6 chain)
- PTK2 (protein tyrosine kinase 2)
- ITGA1 (integrin subunit alpha 1)
- COL4A2 (collagen type IV alpha 2 chain)
- ITGA5 (integrin subunit alpha 5)
- TM4SF5 (transmembrane 4 L six family member 5)
- CHRNA5 (cholinergic receptor nicotinic alpha 5 subunit)
- ITGA3 (integrin subunit alpha 3)
- NUP50 (nucleoporin 50)
- RAC1 (Rac family small GTPase 1)
- COL4A5 (collagen type IV alpha 5 chain)
- MGAT3 (beta-1,4-mannosyl-glycoprotein 4-beta-N-acetylglucosaminyltransferase)
- LAMA4 (laminin subunit alpha 4)
- CHRNB4 (cholinergic receptor nicotinic beta 4 subunit)
- BAX (BCL2 associated X, apoptosis regulator)
- ESR1 (estrogen receptor 1)
- SP1 (Sp1 transcription factor)
- PDCD5 (programmed cell death 5)
- JUN (Jun proto-oncogene, AP-1 transcription factor subunit)
- GABRA5 (gamma-aminobutyric acid type A receptor subunit alpha5)
- TP53 (tumor protein p53)
- FN1 (fibronectin 1)
- KPNA4 (karyopherin subunit alpha 4)
- CHRNA6 (cholinergic receptor nicotinic alpha 6 subunit)
- MIR205 (microRNA 205)
